Organism: Rattus norvegicus
Source: miEAA, GO Annotations indirect mature

microRNAs (2):
- rno-miR-378a-5p
- rno-miR-378a-3p

microRNA set: misfolded protein binding (GO:0051787)
